SH3RF3 (Homo sapiens): relations recorded in curated interaction databases

SH3RF3 interacts with ADAM15 (IntAct/BioGRID/HPRD) [PMID 16374509]; CBY1 (IntAct/BioGRID) [PMID 27173435]; CDC25C (IntAct/BioGRID) [PMID 27173435]; CDC42 (BioGRID) [PMID 20696164]; CGN (IntAct/BioGRID) [PMID 27173435]; CUL3 (BioGRID) [PMID 35563538]; DCLK1 (IntAct/BioGRID) [PMID 27173435]; DENND1A (IntAct/BioGRID) [PMID 27173435]; DENND4C (IntAct/BioGRID) [PMID 27173435]; EIF4E2 (IntAct/BioGRID) [PMID 27173435]; GIGYF1 (IntAct/BioGRID) [PMID 27173435]; GIGYF2 (IntAct/BioGRID) [PMID 27173435]; HDAC4 (IntAct/BioGRID) [PMID 27173435]; HNRNPL (BioGRID) [PMID 28611215]; HSP90B1 (IntAct/BioGRID) [PMID 30021884]; INPP5E (IntAct/BioGRID) [PMID 27173435]; KCTD3 (IntAct/BioGRID) [PMID 27173435]; KIF13B (IntAct/BioGRID) [PMID 27173435]; KSR1 (IntAct/BioGRID) [PMID 27173435]; LATS2 (DIP) [PMID 25438054]; LIMA1 (IntAct/BioGRID) [PMID 27173435]; LPIN3 (IntAct/BioGRID) [PMID 27173435]; LRFN1 (IntAct/BioGRID) [PMID 27173435]; MAGI1 (IntAct/BioGRID) [PMID 27173435]; MAP2K4 (BioGRID) [PMID 32427938].
SH3RF3 interacts with MAP2K7 (BioGRID) [PMID 32427938]; MAPK8 (BioGRID) [PMID 32427938]; MAPK8IP1 (BioGRID) [PMID 32427938]; MAPK8IP2 (BioGRID) [PMID 32427938]; MAPK8IP3 (BioGRID) [PMID 32427938]; MAPK9 (BioGRID) [PMID 32427938]; MAPKAP1 (IntAct/BioGRID) [PMID 27173435]; MAST3 (IntAct/BioGRID) [PMID 27173435]; NF1 (IntAct/BioGRID) [PMID 27173435]; OGDH (DIP) [PMID 25438054]; OGDHL (DIP) [PMID 25438054]; PAK2 (IntAct/BioGRID/HPRD) [PMID 16374509]; PPM1H (IntAct/BioGRID) [PMID 27173435]; PRKN (BioGRID) [PMID 35256949]; PTPN13 (IntAct/BioGRID) [PMID 27173435]; RAC1 (IntAct/BioGRID) [PMID 20696164]; RALGPS2 (IntAct/BioGRID) [PMID 27173435]; RTKN (IntAct/BioGRID) [PMID 27173435]; SH3PXD2A (IntAct/BioGRID) [PMID 27173435]; SH3RF1 (DIP) [PMID 25438054]; SIAH2 (IntAct/DIP) [PMID 25438054]; SIPA1L1 (IntAct/BioGRID) [PMID 27173435]; SRGAP2 (IntAct/BioGRID) [PMID 27173435]; TANC2 (IntAct/BioGRID) [PMID 27173435]; TESK2 (IntAct/BioGRID) [PMID 27173435].
SH3RF3 interacts with TRIM25 (BioGRID) [PMID 29117863]; UBC (IntAct) [PMID 20696164]; YWHAB (IntAct/BioGRID) [PMID 24255178, 28514442, 33961781]; YWHAE (BioGRID) [PMID 35271311]; YWHAG (IntAct/BioGRID) [PMID 28514442, 33961781, 36931259]; YWHAH (IntAct/BioGRID) [PMID 36931259]; ZBTB21 (IntAct/BioGRID) [PMID 27173435].